Organism: Homo sapiens
Source: miEAA, NPInter mature

microRNAs (27):
hsa-miR-93-3p, hsa-miR-3065-3p, hsa-miR-519a-3p, hsa-miR-615-3p, hsa-miR-301a-3p, hsa-miR-324-3p, hsa-miR-20a-3p, hsa-miR-130a-3p, hsa-miR-106b-3p, hsa-miR-769-3p, hsa-miR-877-3p, hsa-miR-4282, hsa-miR-519d-3p, hsa-miR-4295, hsa-miR-526b-3p, hsa-miR-130b-3p, hsa-miR-488-3p, hsa-miR-221-3p, hsa-miR-106a-3p, hsa-miR-302a-3p, hsa-miR-20b-3p, hsa-miR-653-5p, hsa-miR-519c-3p, hsa-miR-301b-3p, hsa-miR-17-3p,
hsa-miR-519b-3p, hsa-miR-454-3p

microRNA set: UBC
